Gamma-carboxylation, transport, and amino-terminal cleavage of proteins
Homo sapiens, Enrichr library BioPlanet 2019

Set type: genes taking part in a curated pathway
Resource: https://tripod.nih.gov/bioplanet/

Genes (11):
- F10 (coagulation factor X)
- F2 (coagulation factor II, thrombin)
- F7 (coagulation factor VII)
- F9 (coagulation factor IX)
- FURIN (furin, paired basic amino acid cleaving enzyme)
- GAS6 (growth arrest specific 6)
- GGCX (gamma-glutamyl carboxylase)
- PROC (protein C, inactivator of coagulation factors Va and VIIIa)
- PROS1 (protein S)
- PROZ (protein Z, vitamin K dependent plasma glycoprotein)
- VKORC1 (vitamin K epoxide reductase complex subunit 1)
